Set: MP_INCREASED_CIRCULATING_TESTOSTERONE_LEVEL
Species: Mus musculus
Database: MSigDB 2026.2.Mm, Mammalian Phenotype Ontology
Description: greater than the normal blood concentration of a potent androgen that promotes development of male secondary sex characteristics and the development of spermatozoa and may regulate sexual desire and help maintain bone and muscle health in both males and females
Exact source: MP:0002781

Members (24):
Acsbg1, Akt2, Ar, Avpr1b, Chst8, Cyp19a1, Esr1, Fkbp4, Fshr, Guf1, Hmgn3, Hsd17b3, Kdm5c, Lgals3, Lhcgr, Lrp2, Npr1, Nr0b2, Por, Prl3c1, Pyy, Timp1, Tsc22d3, Zbtb16
